SNX15 (Homo sapiens): relations recorded in curated interaction databases

SNX15 interacts with ARL6IP1 (IntAct/BioGRID) [PMID 25416956, 31515488]; ATP5F1C (BioGRID) [PMID 33961781]; ATP6V1G1 (IntAct/BioGRID) [PMID 30021884]; CRNN (BioGRID) [PMID 33961781]; DCAF15 (BioGRID) [PMID 31452512]; FN1 (BioGRID) [PMID 19738201]; HOXC10 (IntAct/BioGRID) [PMID 28514442, 33961781]; KDM1A (IntAct/BioGRID) [PMID 23455924]; METTL14 (BioGRID) [PMID 22939629]; NT5C2 (IntAct/BioGRID) [PMID 28514442, 33961781]; PRKN (BioGRID) [PMID 35256949]; RABAC1 (IntAct/BioGRID/HPRD) [PMID 16189514, 25416956]; REEP6 (IntAct/BioGRID) [PMID 21516116, 25416956, 31515488, 32296183]; RTN4 (IntAct/BioGRID) [PMID 21516116, 25416956]; SARAF (IntAct/HPRD) [PMID 16169070]; TOP3B (BioGRID) [PMID 35748872]; TRIM67 (BioGRID) [PMID 36215168]; VPS36 (BioGRID) [PMID 22939629].